Organism: Homo sapiens
Source: GenCC gene-disease validity submissions

Genes (1):
- ASCC3 (activating signal cointegrator 1 complex subunit 3): limited (autosomal recessive, G2P) PMID:21937992; strong (autosomal recessive, PanelApp Australia) PMID:21937992 PMID:35047834

Disease: intellectual developmental disorder, autosomal recessive 81
Identifier: MONDO:0958204
